Organism: Homo sapiens
Source: ChEA3 tissue library, hematopoietic
Content: genes co-expressed with the factor in samples of this tissue

Co-expressed genes (300):
CIMIP4, ERAS, CROT, CTB-85P21.1, GIPC2, GNG10P1, NDUFA3P2, RP11-511H9.3, RSAD2, RP11-454P7.3, RP11-586K12.13, TMUB2, PARP4, PRKD3, DNAJC13, MFSD6, MEGF9, DYNLT5, TEC, BCOR, TAS2R4, RP11-343B5.1, GNL2, GGT4P, NAV1,
PRDM16, C22orf31, AC110299.5, RP11-416L21.1, RP13-33H18.1, AC000041.10, GPAT2, ECM2, ROPN1, RP11-254B13.4, NEK10, FAM177B, LYG2, KCTD15, ANKRD20A1, TACR3, VAMP3, PDE3A, RP11-345K20.2, C11orf65, SLX4IP, PRR3, RP11-332O19.2, ANO10, NSD1,
RP11-433P17.1, ATP10D, C5orf24, NBR1, TIMCC, ASL, ARHGEF11, ZC3H12C, RP11-109N23.5, CEP350, MBOAT2, CLEC9A, DTWD2, RP11-195B21.3, NOMO1, CD69, FMNL3, TXNP3, ULK3, AGK, TOX3, ACTG1P23, NFYC, AC012671.2, RP11-263C16.2,
BTD, LYSMD2, ANKRD20A2P, ZNF333, FAM86HP, DNM3, UBE2W, AC108463.2, PPIAL4E, SNAI2, RNF5P1, CPLANE1, NUTM2E, MAGED4B, SNX29P1, USP9X, XXBAC-BPG541D20.6, RP11-271C24.3, SPDYE2B, RFPL3S, AC015977.5, RPL7P22, HMGA2, AL022397.1, PPP1R21,
XXBAC-BCX360G3.2, XXBAC-BPG554J19.2, PPME1, SEL1L, RC3H1, INVS, C21orf91, PARP4P1, SATB1, BLTP1, TBL1YP1, RP11-433B3.1, ARL11, VN1R80P, TMX1, KPNA6, RPL7L1, TBK1, RAB2B, HKDC1, TIPRL, CRB2, CTB-54O9.9, BNIP3P11, EMC2,
RP11-351I24.3, PKP4, ANKRD22, GGT1, RPL17P26, SYNPO, RP11-274B21.13, FBXO4, ANKRD23, SUCLG1, PUM1, DCTN2, CYB561, MED12L, RP11-659G9.1, ERLN, RP11-174E22.2, GSTA9P, FUT8, DDX27, CCDC77, DNAJC25-GNG10, YY1AP1, GPX6, VXN,
ZKSCAN2, RP11-640N20.6, RP11-534L6.3, RNF5, UBFD1P1, CH17-431G21.1, CCDC87, GLP1R, NIPAL3, TIAM2, RP11-382B18.5, TRIM58, RFPL2, NOXO1, NPM1P23, OR4A11P, IGLV3-7, AC005017.2, MAL2, ALG10, DPEP2, MRPL28, EIF4A2, DYNC2I1, ATG9B,
ANGPT1, ZPLD1, SORL1, MC2R, RLBP1, LINC01347, ATP11B, MED13P1, CLPP, RUNDC3A, LUC7L, ABCE1, SKIC2, SOCS2, TCERG1, RPS4XP19, PTS, AEBP2, AC093063.2, BRAF, ATP5PBP1, USP3, LCLAT1, ITGB7, OR6C1,
CTC-311G1.1, ZMYM3, ZNF207, PCP4, GLA, RP3-340H11.2, NDUFB4P11, MGLL, BRAFP1, RPL12P21, RP11-466F5.9, CR848007.2, GPN1, UBE2QL1, RPL15, WSB2, CNOT7, STX17, MATCAP2, RP11-69M1.4, BHLHA15, RP11-407A16.1, CEP63, RPL10P3, CTD-2369P2.12,
YTHDF1, ITGA2, ACKR2, MTMR7, SMG7, ELOCP18, ZNF467, ANXA8L1, RP11-7G12.1, TFAP2A, SINHCAF, TSPAN13, SYK, RP1-159M24.1, DYDC2, PDE1B, RPL9P5, ATF6, UGT2B17, SPRR2F, RP11-986E7.2, ZBTB20, RHEB, PERP, KIAA1671,
CLN6, RP11-188C12.2, DLG1, RP11-404O13.4, ANXA8, RP4-668E10.2, IFI27L2, UBE2G1, SDCBPP2, AC243756.1, BAZ2A, GOLGA8O, PMS2P2, CYP2E1, AGBL3, TIMMDC1, PDE5A, RPS15AP10, POLR3D, SPG11, IGLC1, ABC7-42418200C9.1, EEA1, SYNGR3, MAGED4,
NOP58, SDC1, CUL1P1, RP11-478C6.4, RP11-291L19.1, CHRNA1, SNRPEP6, RP3-354N19.3, BPGM, MLH3, TMEM35B, CERS6, RP11-440K22.1, SNURF, LAMA1, NPEPPS, MYL12BP2, IRS1, TXLNG, NLRP7, SCNN1B, UBA3, BNIP3P15, CCDC73, RBMX2

Transcription factor: OVOL2 (ovo like zinc finger 2)
